microRNA set: positive regulation of polyamine transmembrane transport (GO:1902269)
Species: Mus musculus
Database: miEAA, GO Annotations indirect mature

microRNAs (6):
mmu-miR-181a-5p, mmu-miR-297a-5p, mmu-miR-30e-5p, mmu-miR-340-5p, mmu-miR-362-5p, mmu-miR-7b-5p
